ribosomal large subunit assembly
Bos taurus, Gene Ontology annotations

The aggregation, arrangement and bonding together of constituent RNAs and proteins to form the large ribosomal subunit.

Identifier: GO:0000027
Parent terms: is a protein-RNA complex assembly; part of ribosome assembly; part of ribosomal large subunit biogenesis
Child terms with annotated genes: assembly of large subunit precursor of preribosome (1); mitochondrial large ribosomal subunit assembly (12)
Aspect: biological process
Evidence codes: IBA biological aspect of ancestor; IEA electronic annotation; ISS sequence or structural similarity

Genes annotated directly (3):
- RPL10L (ribosomal protein L10 like): involved in, ISS
- RRS1 (ribosome biogenesis regulator 1 homolog): involved in, IEA; ISS
- NOP53 (NOP53 ribosome biogenesis factor): involved in, IBA; IEA

Genes annotated directly: involved in, IEA (5):
BOP1, MDN1, MRTO4, NOP2, RPF2

Genes annotated directly: involved in, IBA (4):
G3N1F5, BRIX1, RPL5, G3MYE2

Further genes annotated to more specific terms (13):
- A0AAA9TSS4
- DHX30 (DExH-box helicase 30)
- EIF6 (eukaryotic translation initiation factor 6)
- FASTKD2 (FAST kinase domains 2)
- GTPBP10 (GTP binding protein 10)
- MALSU1 (mitochondrial assembly of ribosomal large subunit 1)
- MRM2 (mitochondrial rRNA methyltransferase 2)
- MTERF4 (mitochondrial transcription termination factor 4)
- MTG1 (mitochondrial ribosome associated GTPase 1)
- MTG2 (mitochondrial ribosome associated GTPase 2)
- NDUFAB1 (NADH:ubiquinone oxidoreductase subunit AB1)
- NSUN4 (NOP2/Sun RNA methyltransferase 4)
- TUFM (Tu translation elongation factor, mitochondrial)
